# DG(22:2n6/0:0/18:3n3)

Organism: Homo sapiens
Source: Harmonizome dataset HMDB Metabolites of Enzymes
Set type: metabolite
Association: protein-metabolite associations by manual literature curation
Measurement: association by literature curation

Genes (108):
- PLCB2 (phospholipase C beta 2)
- PLEKHM1 (pleckstrin homology and RUN domain containing M1)
- PRKCI (protein kinase C iota)
- PLPP3 (phospholipid phosphatase 3)
- PLCB4 (phospholipase C beta 4)
- ARHGEF28 (Rho guanine nucleotide exchange factor 28)
- MOGAT1 (monoacylglycerol O-acyltransferase 1)
- TRPC7 (transient receptor potential cation channel subfamily C member 7)
- DGKB (diacylglycerol kinase beta)
- BRAF (B-Raf proto-oncogene, serine/threonine kinase)
- PRKCQ (protein kinase C theta)
- TRPC3 (transient receptor potential cation channel subfamily C member 3)
- KSR2 (kinase suppressor of ras 2)
- CEL (carboxyl ester lipase)
- CIT (citron rho-interacting serine/threonine kinase)
- PITPNM1 (phosphatidylinositol transfer protein membrane associated 1)
- AWAT2 (acyl-CoA wax alcohol acyltransferase 2)
- DGKA (diacylglycerol kinase alpha)
- PRKD1 (protein kinase D1)
- CDC42BPA (CDC42 binding protein kinase alpha)
- LIPE (lipase E, hormone sensitive type)
- VAV3 (vav guanine nucleotide exchange factor 3)
- SGMS1 (sphingomyelin synthase 1)
- SGMS2 (sphingomyelin synthase 2)
- PLCB3 (phospholipase C beta 3)
- PLCD1 (phospholipase C delta 1)
- ARHGEF2 (Rho/Rac guanine nucleotide exchange factor 2)
- PNPLA3 (patatin like domain 3, 1-acylglycerol-3-phosphate O-acyltransferase)
- PLCB1 (phospholipase C beta 1)
- PLCH1 (phospholipase C eta 1)
- ROCK1 (Rho associated coiled-coil containing protein kinase 1)
- ARHGAP29 (Rho GTPase activating protein 29)
- DGKQ (diacylglycerol kinase theta)
- LPL (lipoprotein lipase)
- DGAT1 (diacylglycerol O-acyltransferase 1)
- VAV2 (vav guanine nucleotide exchange factor 2)
- LIPC (lipase C, hepatic type)
- PLEKHM3 (pleckstrin homology domain containing M3)
- RASSF1 (Ras association domain family member 1)
- MYO9B (myosin IXB)
- PNPLA2 (patatin like domain 2, triacylglycerol lipase)
- DGKG (diacylglycerol kinase gamma)
- LIPG (lipase G, endothelial type)
- ARHGAP45 (Rho GTPase activating protein 45)
- CHPT1 (choline phosphotransferase 1)
- CDC42BPB (CDC42 binding protein kinase beta)
- PLCD4 (phospholipase C delta 4)
- PNLIPRP2 (pancreatic lipase related protein 2 (gene/pseudogene))
- SLC27A1 (solute carrier family 27 member 1)
- PRKCH (protein kinase C eta)
- PNLIP (pancreatic lipase)
- PNLIPRP3 (pancreatic lipase related protein 3)
- DAGLA (diacylglycerol lipase alpha)
- PGS1 (phosphatidylglycerophosphate synthase 1)
- PRKCA (protein kinase C alpha)
- ARAF (A-Raf proto-oncogene, serine/threonine kinase)
- PLCG2 (phospholipase C gamma 2)
- DGKD (diacylglycerol kinase delta)
- GMIP (GEM interacting protein)
- RASGRP4 (RAS guanyl releasing protein 4)
- PNLIPRP1 (pancreatic lipase related protein 1)
- PNPLA4 (patatin like domain 4, phospholipase and triacylglycerol lipase)
- DGKK (diacylglycerol kinase kappa)
- MOGAT2 (monoacylglycerol O-acyltransferase 2)
- TNS2 (tensin 2)
- PLCZ1 (phospholipase C zeta 1)
- STAC3 (SH3 and cysteine rich domain 3)
- DEF8 (differentially expressed in FDCP 8 homolog)
- DGKE (diacylglycerol kinase epsilon)
- PRKCZ (protein kinase C zeta)
- CDS1 (CDP-diacylglycerol synthase 1)
- MOGAT3 (monoacylglycerol O-acyltransferase 3)
- DGAT2 (diacylglycerol O-acyltransferase 2)
- PCYT1A (phosphate cytidylyltransferase 1A, choline)
- PLCH2 (phospholipase C eta 2)
- UNC13B (unc-13 homolog B)
- PRKCG (protein kinase C gamma)
- PRKD3 (protein kinase D3)
- PRKCB (protein kinase C beta)
- RASGRP1 (RAS guanyl releasing protein 1)
- PLCE1 (phospholipase C epsilon 1)
- UNC13A (unc-13 homolog A)
- LIPF (lipase F, gastric type)
- CDIPT (CDP-diacylglycerol--inositol 3-phosphatidyltransferase)
- PRKCD (protein kinase C delta)
- CDC42BPG (CDC42 binding protein kinase gamma)
- DGKH (diacylglycerol kinase eta)
- PLPP1 (phospholipid phosphatase 1)
- UNC13C (unc-13 homolog C)
- ROCK2 (Rho associated coiled-coil containing protein kinase 2)
- PLCD3 (phospholipase C delta 3)
- GAL3ST1 (galactose-3-O-sulfotransferase 1)
- CDS2 (CDP-diacylglycerol synthase 2)
- TRPC6 (transient receptor potential cation channel subfamily C member 6)
- RASGRP2 (RAS guanyl releasing protein 2)
- AKAP13 (A-kinase anchoring protein 13)
- PRKD2 (protein kinase D2)
- KSR1 (kinase suppressor of ras 1)
- DGKI (diacylglycerol kinase iota)
- PLPP2 (phospholipid phosphatase 2)
- DGAT2L6 (diacylglycerol O-acyltransferase 2 like 6)
- RAPGEF2 (Rap guanine nucleotide exchange factor 2)
- PLCG1 (phospholipase C gamma 1)
- AWAT1 (acyl-CoA wax alcohol acyltransferase 1)
- AGK (acylglycerol kinase)
- PRKCE (protein kinase C epsilon)
- DAGLB (diacylglycerol lipase beta)
- RAF1 (Raf-1 proto-oncogene, serine/threonine kinase)

Link: http://www.hmdb.ca/metabolites/HMDB56345
